GO term: desmosome maintenance
Species: Bos taurus
Database: Gene Ontology annotations
Description: The maintenance of a desmosome. A desmosome is a patch-like intercellular junctions found in vertebrate tissues, consisting of parallel zones of two cell membranes, separated by an interspace of 25-35 nm, and having dense fibrillar plaques in the subjacent cytoplasm.
Identifier: GO:0002160
Parent terms: is a desmosome organization; is a cell-cell junction maintenance
Aspect: biological process
Evidence codes: IEA electronic annotation; ISS sequence or structural similarity

Genes annotated directly (2):
- DSC1 (desmocollin 1): involved in, ISS
- DSP (desmoplakin): involved in, IEA
